Relations of Saccharomyces cerevisiae TERC in curated interaction databases, through Pathway Commons

TERC interacts with GAR1 (IntAct) [PMID 11160879]; NHP2 (IntAct) [PMID 11160879]; NOP10 (IntAct) [PMID 11160879].